nonhomologous end joining complex (GO:0070419)
Mus musculus, miEAA, GO Annotations indirect mature

microRNAs (12):
mmu-miR-136-5p, mmu-miR-10b-5p, mmu-miR-541-5p, mmu-miR-686, mmu-miR-1b-3p, mmu-miR-339-5p, mmu-miR-10a-5p, mmu-miR-706, mmu-miR-124-3p, mmu-miR-328-3p, mmu-miR-129-5p, mmu-miR-324-3p
